Organism: Drosophila melanogaster
Source: Gene Ontology annotations
Aspect: biological process
Evidence codes: IMP mutant phenotype

Genes annotated directly (6):
- Rcd4 (Reduction in Cnn dots 4): involved in, IMP PMID:32543652
- Sas-6: involved in, IMP PMID:30013109
- ana2 (anastral spindle 2): involved in, IMP PMID:17412918; IMP PMID:30013109
- Klp10A (Kinesin-like protein at 10A): involved in, IMP PMID:27764551
- ana3 (anastral spindle 3): involved in, IMP PMID:32543652
- ana1 (anastral spindle 1): involved in, IMP PMID:17412918

Further genes annotated to more specific terms (22):
- Cam (Calmodulin)
- Cep97 (Centrosomal protein 97kDa)
- Cep135 (Centrosomal protein 135kDa)
- CG31802 (uncharacterized protein)
- Rcd2 (Reduction in Cnn dots 2)
- emb (embargoed)
- mts (microtubule star)
- cnn (centrosomin)
- asl (asterless)
- CG17493 (uncharacterized protein)
- Cp110 (Centriolar coiled coil protein 110kDa)
- CCT6 (Chaperonin containing TCP1 subunit 6)
- Rcd5 (Reduction in Cnn dots 5)
- Pp2A-29B (Protein phosphatase 2A at 29B)
- Cnb (Centrobin)
- Sas-4
- Rcd1 (Reduction in Cnn dots 1)
- CG10137 (uncharacterized protein)
- CG13526 (uncharacterized protein)
- Myb (Myb oncogene-like)
- stg (string)
- SAK (Sak kinase)

GO term: centriole assembly
A cellular process that results in the assembly of one or more centrioles.
Identifier: GO:0098534
Parent terms: is a microtubule organizing center organization; is a membraneless organelle assembly
Child terms with annotated genes: centriole replication (27)
